FOXM1 (forkhead box M1)
Homo sapiens, ChEA3 tissue library, lymphatic

Content: genes co-expressed with the factor in samples of this tissue

Co-expressed genes (300):
TPX2, PRR11, GTSE1, DLGAP5, E2F7, CEP55, HJURP, BUB1, SMC4, KIF18B, CDC20, KIFC1, TYMS, CDCA8, BUB1B, SKA3, NCAPD2, CDT1, CENPE, KIF23, KIF20A, ARHGAP11A, KIF4A, MKI67, NCAPG,
ESPL1, PLK4, CKAP5, NONO, SACK1D, ANLN, CDC25A, CDC6, KIF15, PLK1, CALM3, CCNB1, TUBB, SPDL1, KPNA2, TTK, NUF2, ORC1, KIF14, TOP2A, PBK, STIL, CCNA2, HMGA1, RAD54L,
INCENP, WDR62, EXO1, DDIAS, NUSAP1, GINS1, E2F8, FANCI, POLQ, TRIP13, ASPM, CENPI, NSD2, CCNB2, PARPBP, CENPO, UHRF1, CKAP2, C21orf58, DHFR, PAICS, CDCA5, CDC25C, RACGAP1, CIP2A,
AURKA, CDCA3, NCAPH, RUMY4, NCAPG2, MCM2, ACTG1, CHEK1, LMNB2, RUMY1, ERCC6L, TICRR, BRCA1, SKA1, SGO2, FIRRM, NEK2, PRC1, KIF2C, KIF11, CHAF1A, CDCA2, FARSB, E2F1, LMNB1,
CIT, CDC45, KIF24, TROAP, GARS1, DEPDC1B, HROB, NDC1, EME1, KNL1, CCDC15, MCM10, SHCBP1, RP11-424C20.2, H2AX, RUMY2, UBE2SP1, CBX2, TCF19, MELK, TP53, CENPU, CKAP2L, WDHD1, BRIP1,
SMC2, MCM3, KIF20B, SPINDOC, MCM7, GINS2, PKMYT1, CENPH, BIRC5, RUMY3, MCM8, KMT5A, TIMELESS, SKA2, TUBB4B, SPAG5, ATAD2, C18orf54, CENPA, TERT, CSE1L, SMG7, RAD51AP1, DNMT1, CAPRIN1,
CDK1, POLE2, FEN1, RFWD3, DNA2, CDCA7, EZH2, KNSTRN, PFN1, DBF4, DTL, DSCC1, HDGF, FBXO5, POLR3G, MSH2, NUCLEOLIN, ZNF367, SQLE, LSM12, TEDC2, POLR1A, FANCA, STMN1, TOPBP1,
PHF19, HNRNPC, NUP62, GART, WDR76, IGF2BP2, LASP1, ZWINT, DDX11, SUV39H2, SNCB, NUP188, DEPDC1, HDAC2, TUBG1, XRCC2, KHSRP, MCM4, MTBP, RRM1, NDC80, YWHAE, CHAMP1, UBE2C, SMARCD1,
PIMREG, ASF1B, LBR, UBE2V1, ZWILCH, RP13-254B10.1, STK32B, PUM3, MCM6, IGF2BP3, CHRNA1, PTBP1, RFC4, HMGB2, PAQR4, TSLIG3A, AC114776.1, AURKB, RP11-386G11.11, SPRED2, ATIC, TACC3, HOMEZ, ESCO2, RPL13AP5,
KNTC1, PCNA, TFDP1, CPSF3, HMGA1P1, HOXB8, ACTB, NKIRAS2, DARS2, ECT2, LIG1, CCT8, CDCA4, TEX10, RP11-717K11.2, CLIP3, SAE1, TRIM24, RTL10, TK1, HSP90AB2P, ABBA01000934.1, SERBP1, MAD2L1, MCM5,
NME1, DHX9, HSPE1P3, COX20P1, DBF4B, DMAC2, PTTG1, RMI2, FAM111B, UBQLN4, NEMP1, DCAF7, FABP5P7, PLBD2, HSP90B1, SYNCRIP, PKM, MSN, CMTM1, ANP32AP1, LIN9, DEK, AC009065.1, EIF3J, SSRP1,
PSMD12P1, GAPDH, DROSHA, EIF4H, FTH1P15, GS1-184P14.2, RANP1, VDAC1, RPL12P25, BANF1, ZDHHC16, RP11-174O3.1, POLD1, RHOQP1, CACNG6, PPM1G, EIF3A, SNRPEP4, TOP1, ZGRF1, LAMP3, AUNIP, CCNE1, RP11-403B2.10, NPM1
